Organism: Drosophila melanogaster
Source: Alliance of Genome Resources disease annotations
Evidence codes: IEA electronic annotation

Associated genes (5):
- Cbs (Cystathionine beta-synthase): implicated, CEA (Cbs<5>) PMID:35740876; CEA (Cbs<8>) PMID:35740876; CEC (Cbs<8>|Cth<1>) PMID:35740876; 2 more | implicated via orthology, IEA based on CBS (Hsa), CYS4 (Sce), Cbs (Mmu)
- CG12118 (uncharacterized protein): implicated via orthology, IEA based on MMADHC (Hsa)
- CG14882 (uncharacterized protein): implicated via orthology, IEA based on MTRR (Hsa)
- CG7560 (uncharacterized protein): implicated via orthology, IEA based on MTHFR (Hsa)
- Cth (Cystathionine gamma-lyase): implicated, CEA (Cth<1>) PMID:35740876; CEC (Cbs<8>|Cth<1>) PMID:35740876; CEC (Cbs<5>|Cth<1>) PMID:35740876

Further genes annotated to more specific terms (5):
Hcf, Prx1, CG10621, Prx2, Bhmt

Disease: homocystinuria
An amino acid metabolic disorder that involves an accumulation of homocysteine in the serum and an increased excretion of homocysteine in the urine.
Identifier: DOID:9263
Synonyms: CBS Deficiencies; CBS Deficiency; CBS-RELATED CONDITION; CLASSIC HOMOCYSTINURIA; Cystathionine Beta Synthase Deficiency; Cystathionine beta Synthase Deficiency Disease
Parent terms: is a connective tissue disease; is a Metabolic Brain Diseases, Inborn; is a amino acid metabolic disorder; is a hyperhomocysteinemia
Child terms with annotated genes: Methylmalonic Aciduria and Homocystinuria (6); Homocystinuria-Megaloblastic Anemia (1)
